# Reis-Bucklers corneal dystrophy

Organism: Rattus norvegicus
Source: Rat Genome Database disease ontology annotations
Evidence codes: ISO sequence orthology

An epithelial-stromal TGFBI dystrophy that is characterized by recurrent erosions and irregular geographic opacification located in the cornea, proteinaceous deposits in the anterior stroma and subepithelium, and progressive early vision loss, and has material basis in heterozygous mutation of transforming growth factor beta-induced gene located in chromosome 5q31.1, which encodes keratoepithelin. Abnormalities lead to increased protein deposition and disruption especially of Bowman's membrane of the cornea.

Genes annotated directly (1):
- Tgfbi (transforming growth factor, beta induced): ISO from CTD; ISO from OMIM; ISO from ClinVar PMID:10798644

Identifier: DOID:0060453
Synonyms: anterior limiting membrane dystrophy type I; CDB1; CDRB; corneal dystrophy of Bowman layer, type 1; corneal dystrophy of Bowman layer, type I; corneal dystrophy, Reis-Bucklers type
Parent terms: is a epithelial-stromal TGFBI dystrophy
